# protein oxidation

Organism: Canis lupus familiaris
Source: Gene Ontology annotations
Aspect: biological process
Evidence codes: ISS sequence or structural similarity

The modification of a protein amino acid by oxidation.

Genes annotated directly (1):
- APOA1 (apolipoprotein A1): involved in, ISS

Identifier: GO:0018158
Synonyms: protein amino acid oxidation
Parent terms: is a protein modification process
